MBNL1
Homo sapiens, miEAA, NPInter mature

microRNAs (280):
hsa-miR-100-3p, hsa-miR-100-5p, hsa-miR-101-3p, hsa-miR-103a-2-5p, hsa-miR-106a-3p, hsa-miR-107, hsa-miR-1179, hsa-miR-1184, hsa-miR-1224-3p, hsa-miR-127-3p, hsa-miR-1271-3p, hsa-miR-1271-5p, hsa-miR-1272, hsa-miR-1276, hsa-miR-1285-3p, hsa-miR-129-5p, hsa-miR-1296-5p, hsa-miR-1301-3p, hsa-miR-1303, hsa-miR-130a-3p, hsa-miR-130b-3p, hsa-miR-134-5p, hsa-miR-135a-5p, hsa-miR-135b-3p, hsa-miR-139-3p,
hsa-miR-141-3p, hsa-miR-142-3p, hsa-miR-144-3p, hsa-miR-145-3p, hsa-miR-147a, hsa-miR-148a-3p, hsa-miR-150-3p, hsa-miR-152-3p, hsa-miR-153-3p, hsa-miR-154-3p, hsa-miR-155-3p, hsa-miR-15a-3p, hsa-miR-15b-3p, hsa-miR-16-1-3p, hsa-miR-16-2-3p, hsa-miR-17-3p, hsa-miR-181a-3p, hsa-miR-181b-3p, hsa-miR-181b-5p, hsa-miR-181c-3p, hsa-miR-181d-5p, hsa-miR-182-3p, hsa-miR-1825, hsa-miR-183-3p, hsa-miR-185-3p,
hsa-miR-186-3p, hsa-miR-187-3p, hsa-miR-188-3p, hsa-miR-18a-3p, hsa-miR-18b-3p, hsa-miR-18b-5p, hsa-miR-192-3p, hsa-miR-193b-3p, hsa-miR-195-3p, hsa-miR-196b-3p, hsa-miR-197-3p, hsa-miR-199a-5p, hsa-miR-199b-5p, hsa-miR-19a-3p, hsa-miR-19b-1-5p, hsa-miR-19b-2-5p, hsa-miR-200a-3p, hsa-miR-200a-5p, hsa-miR-200b-3p, hsa-miR-200b-5p, hsa-miR-200c-3p, hsa-miR-204-3p, hsa-miR-2054, hsa-miR-20a-3p, hsa-miR-21-3p,
hsa-miR-211-3p, hsa-miR-211-5p, hsa-miR-2116-3p, hsa-miR-214-5p, hsa-miR-217-5p, hsa-miR-218-1-3p, hsa-miR-219a-1-3p, hsa-miR-219a-5p, hsa-miR-22-3p, hsa-miR-221-3p, hsa-miR-222-3p, hsa-miR-223-3p, hsa-miR-224-3p, hsa-miR-224-5p, hsa-miR-23a-3p, hsa-miR-23b-3p, hsa-miR-25-3p, hsa-miR-27b-3p, hsa-miR-28-3p, hsa-miR-2861, hsa-miR-2909, hsa-miR-296-3p, hsa-miR-299-3p, hsa-miR-300, hsa-miR-301a-3p,
hsa-miR-301b-3p, hsa-miR-302a-3p, hsa-miR-302b-3p, hsa-miR-302c-3p, hsa-miR-302d-3p, hsa-miR-302e, hsa-miR-30a-3p, hsa-miR-30b-3p, hsa-miR-30c-1-3p, hsa-miR-30c-2-3p, hsa-miR-30d-3p, hsa-miR-30e-3p, hsa-miR-3115, hsa-miR-3118, hsa-miR-3120-3p, hsa-miR-3129-5p, hsa-miR-3133, hsa-miR-3136-5p, hsa-miR-3163, hsa-miR-3167, hsa-miR-3168, hsa-miR-3187-3p, hsa-miR-3188, hsa-miR-32-3p, hsa-miR-3200-3p,
hsa-miR-320b, hsa-miR-323a-3p, hsa-miR-323b-3p, hsa-miR-328-3p, hsa-miR-329-3p, hsa-miR-330-3p, hsa-miR-335-3p, hsa-miR-338-3p, hsa-miR-33a-3p, hsa-miR-33b-3p, hsa-miR-346, hsa-miR-34a-3p, hsa-miR-34b-3p, hsa-miR-34c-5p, hsa-miR-3529-5p, hsa-miR-361-3p, hsa-miR-362-5p, hsa-miR-363-5p, hsa-miR-3666, hsa-miR-367-3p, hsa-miR-369-3p, hsa-miR-370-3p, hsa-miR-372-3p, hsa-miR-373-3p, hsa-miR-374a-3p,
hsa-miR-374b-3p, hsa-miR-375-3p, hsa-miR-379-3p, hsa-miR-380-3p, hsa-miR-381-3p, hsa-miR-382-5p, hsa-miR-409-5p, hsa-miR-410-3p, hsa-miR-411-3p, hsa-miR-424-3p, hsa-miR-425-5p, hsa-miR-4255, hsa-miR-4262, hsa-miR-4265, hsa-miR-4275, hsa-miR-4288, hsa-miR-429, hsa-miR-4295, hsa-miR-4296, hsa-miR-4305, hsa-miR-4306, hsa-miR-431-3p, hsa-miR-431-5p, hsa-miR-4311, hsa-miR-4312,
hsa-miR-4314, hsa-miR-4322, hsa-miR-433-3p, hsa-miR-448, hsa-miR-450b-3p, hsa-miR-454-3p, hsa-miR-455-3p, hsa-miR-4735-3p, hsa-miR-4735-5p, hsa-miR-4782-3p, hsa-miR-4782-5p, hsa-miR-485-3p, hsa-miR-486-3p, hsa-miR-488-3p, hsa-miR-489-3p, hsa-miR-493-5p, hsa-miR-495-3p, hsa-miR-497-3p, hsa-miR-499a-3p, hsa-miR-500a-3p, hsa-miR-505-3p, hsa-miR-506-3p, hsa-miR-507, hsa-miR-509-3-5p, hsa-miR-509-3p,
hsa-miR-513c-5p, hsa-miR-514b-3p, hsa-miR-515-3p, hsa-miR-5195-3p, hsa-miR-519a-3p, hsa-miR-519b-3p, hsa-miR-519c-3p, hsa-miR-519e-3p, hsa-miR-520a-5p, hsa-miR-520b-3p, hsa-miR-520c-3p, hsa-miR-520d-3p, hsa-miR-520d-5p, hsa-miR-520e-3p, hsa-miR-524-3p, hsa-miR-532-3p, hsa-miR-539-3p, hsa-miR-542-3p, hsa-miR-543, hsa-miR-545-3p, hsa-miR-548a-3p, hsa-miR-548a-5p, hsa-miR-548e-3p, hsa-miR-548n, hsa-miR-548w,
hsa-miR-548x-3p, hsa-miR-550a-3p, hsa-miR-551b-3p, hsa-miR-557, hsa-miR-5688, hsa-miR-570-3p, hsa-miR-576-3p, hsa-miR-577, hsa-miR-580-3p, hsa-miR-582-3p, hsa-miR-583, hsa-miR-587, hsa-miR-590-3p, hsa-miR-606, hsa-miR-612, hsa-miR-623, hsa-miR-624-3p, hsa-miR-626, hsa-miR-628-3p, hsa-miR-629-3p, hsa-miR-632, hsa-miR-633, hsa-miR-644a, hsa-miR-648, hsa-miR-651-5p,
hsa-miR-655-3p, hsa-miR-656-3p, hsa-miR-665, hsa-miR-668-3p, hsa-miR-670-5p, hsa-miR-6766-3p, hsa-miR-6835-3p, hsa-miR-6866-3p, hsa-miR-6893-3p, hsa-miR-7-1-3p, hsa-miR-7-2-3p, hsa-miR-708-3p, hsa-miR-7153-5p, hsa-miR-744-3p, hsa-miR-758-3p, hsa-miR-759, hsa-miR-760, hsa-miR-876-5p, hsa-miR-885-3p, hsa-miR-888-3p, hsa-miR-889-3p, hsa-miR-890, hsa-miR-9-5p, hsa-miR-92a-1-5p, hsa-miR-92b-3p,
hsa-miR-943, hsa-miR-96-3p, hsa-miR-96-5p, hsa-miR-99a-3p, hsa-miR-99b-3p
